peptidoglycan immune receptor activity
Rattus norvegicus, Gene Ontology annotations

Combining with a peptidoglycan and transmitting the signal to initiate an innate immune response.

Identifier: GO:0016019
Parent terms: is a pattern recognition receptor activity
Aspect: molecular function
Evidence codes: IBA biological aspect of ancestor; IEA electronic annotation; ISO sequence orthology; TAS traceable author statement

Genes annotated directly (5):
- Pglyrp3 (peptidoglycan recognition protein 3): enables, IBA; ISO
- Pglyrp2 (peptidoglycan recognition protein 2): enables, IBA; IEA; ISO
- Pglyrp1 (peptidoglycan recognition protein 1): enables, TAS PMID:11145837; IBA; ISO
- LOC134485743 (peptidoglycan recognition protein 3-like): enables, IBA; ISO
- Pglyrp4 (peptidoglycan recognition protein 4): enables, IBA; IEA; ISO
